Disease: breasts and/or nipples, aplasia or hypoplasia of, 2
Species: Homo sapiens
Database: GenCC gene-disease validity submissions
Identifier: MONDO:0014450

Genes (1):
- PTPRF (protein tyrosine phosphatase receptor type F): strong (autosomal recessive, Labcorp Genetics (formerly Invitae)) PMID:23409019 PMID:24781087; limited (autosomal recessive, G2P) PMID:24781087
